Gene set: Wnt/calcium/cyclic GMP pathway
Species: Homo sapiens
Database: Enrichr library BioPlanet 2019
Set type: genes taking part in a curated pathway
Resource: https://tripod.nih.gov/bioplanet/

Genes (74):
- CAMK2A (calcium/calmodulin dependent protein kinase II alpha)
- CAMK2B (calcium/calmodulin dependent protein kinase II beta)
- CAMK2D (calcium/calmodulin dependent protein kinase II delta)
- CAMK2G (calcium/calmodulin dependent protein kinase II gamma)
- F3 (coagulation factor III, tissue factor)
- FZD1 (frizzled class receptor 1)
- FZD10 (frizzled class receptor 10)
- FZD2 (frizzled class receptor 2)
- FZD3 (frizzled class receptor 3)
- FZD4 (frizzled class receptor 4)
- FZD5 (frizzled class receptor 5)
- FZD6 (frizzled class receptor 6)
- FZD7 (frizzled class receptor 7)
- FZD8 (frizzled class receptor 8)
- FZD9 (frizzled class receptor 9)
- ITPR1 (inositol 1,4,5-trisphosphate receptor type 1)
- ITPR2 (inositol 1,4,5-trisphosphate receptor type 2)
- ITPR3 (inositol 1,4,5-trisphosphate receptor type 3)
- NFAT5 (nuclear factor of activated T cells 5)
- NFATC1 (nuclear factor of activated T cells 1)
- NFATC2 (nuclear factor of activated T cells 2)
- NFATC3 (nuclear factor of activated T cells 3)
- NFATC4 (nuclear factor of activated T cells 4)
- PDE6A (phosphodiesterase 6A)
- PDE6B (phosphodiesterase 6B)
- PDE6C (phosphodiesterase 6C)
- PDE6D (phosphodiesterase 6D)
- PDE6G (phosphodiesterase 6G)
- PDE6H (phosphodiesterase 6H)
- PLCB1 (phospholipase C beta 1)
- PLCB2 (phospholipase C beta 2)
- PLCB3 (phospholipase C beta 3)
- PLCB4 (phospholipase C beta 4)
- PLCD1 (phospholipase C delta 1)
- PLCD3 (phospholipase C delta 3)
- PLCD4 (phospholipase C delta 4)
- PLCE1 (phospholipase C epsilon 1)
- PLCG1 (phospholipase C gamma 1)
- PLCG2 (phospholipase C gamma 2)
- PLCH1 (phospholipase C eta 1)
- PLCH2 (phospholipase C eta 2)
- PLCL1 (phospholipase C like 1 (inactive))
- PLCL2 (phospholipase C like 2)
- PLCZ1 (phospholipase C zeta 1)
- PPP3CA (protein phosphatase 3 catalytic subunit alpha)
- PPP3R1 (protein phosphatase 3 regulatory subunit B, alpha)
- PRKCA (protein kinase C alpha)
- PRKCB (protein kinase C beta)
- PRKCD (protein kinase C delta)
- PRKCE (protein kinase C epsilon)
- PRKCG (protein kinase C gamma)
- PRKCH (protein kinase C eta)
- PRKCI (protein kinase C iota)
- PRKCQ (protein kinase C theta)
- PRKCZ (protein kinase C zeta)
- WNT1 (Wnt family member 1)
- WNT10A (Wnt family member 10A)
- WNT10B (Wnt family member 10B)
- WNT11 (Wnt family member 11)
- WNT16 (Wnt family member 16)
- WNT2 (Wnt family member 2)
- WNT2B (Wnt family member 2B)
- WNT3 (Wnt family member 3)
- WNT3A (Wnt family member 3A)
- WNT4 (Wnt family member 4)
- WNT5A (Wnt family member 5A)
- WNT5B (Wnt family member 5B)
- WNT6 (Wnt family member 6)
- WNT7A (Wnt family member 7A)
- WNT7B (Wnt family member 7B)
- WNT8A (Wnt family member 8A)
- WNT8B (Wnt family member 8B)
- WNT9A (Wnt family member 9A)
- WNT9B (Wnt family member 9B)
